Set: lambdoid septal zone
Species: Mus musculus
Database: Enrichr library Allen Brain Atlas
Set type: genes expressed above or below the brain average in a brain structure
Resource: http://www.brain-map.org/

Up-regulated or higher (301):
Abcc6, Abhd15, Acadvl, Ace2, Acsl5, Adcy5, Adora2a, Agl, Agrp, Aicda, Alcam, Aldh4a1, Angptl7, Ano1, Ap2m1, Hap1, Apobr, Apold1, Ascl1, Atg9b, Atp11b, Baiap3, Bcl11b, C11ORF65, C11ORF91,
C11ORF96, C12ORF60, C17ORF75, C17ORF80, C1qtnf3, C3ORF67, C6ORF15, C7ORF43, Cacna2d2, Cpb1, Cartpt, Cbr4, Ccl5, Ccnk, Cdc20, Cdh8, Cebpe, Cep55, Chat, Chst7, Cltrn, Cnga4, Cnn2, Col11a2, Col6a1,
Col9a3, Cpne7, Cpsf2, Creb1, Csmd3, Csrnp3, Ctdp1, Ctnna2, Cwh43, Cyp24a1, Dcx, Dgat2, Dkk2, Dlk1, Dnajc17, Dner, Dock5, Dync1li1, Dynlt3, Ecm2, Ect2, Egr1, Eif2a, Elfn1, Elmo1,
Entpd8, Ephx2, Epm2aip1, Eps8l2, Erp44, Etfb, Evpl, Fam50a, Fbp2, Fgf6, Fgfbp1, Fhl1, Fut7, Gabrg1, Gabrg3, Gad1, Gad2, Galnt13, Gbx1, Gdpd2, Gfra1, Glce, Glp1r, Glt6d1, Gnrh1,
Gpc3, Gpr149, Gpr158, Gpr83, Gpr88, Gprin3, Grk5, Grm7, Ngb, Guf1, Hacd4, Hdgfl2, Hhat, Hmgn1, Hoxc12, Hpse2, Htr1a, Ica1l, Insrr, Ipo9, Isg20, Isl1, Isoc1, Kcnk16, Kctd20,
KIAA1024L, Kiss1r, Klrg1, Krt7, Lancl3, Lbx1, Leo1, Lhx6, Lims1, Lmo7, Lpar5, Lrat, Lrrc38, Lrrc55, Lsm10, Ly6h, Lypd6, Lzts1, Magee1, Magel2, Mchr1, Mesd, Mest, Mid2, Mn1,
Mpzl2, Mrps11, Mttp, Myd88, Myo5b, Mzf1, Ngfr, Nipa2, Nipsnap2, Nphs2, Nrp2, Nrsn2, Ntrk1, Nts, Odad2, Odf1, Or2v2, Or4m1, Or51d1, Or51i2, Otol1, P2ry6, P3h3, Parp8, Pax6,
Pcdhac1, Pde10a, Pde9a, Pdik1l, Pdyn, Pecr, Peg10, Penk, Pgls, Pglyrp3, Phb1, Pigyl, Pik3c2a, Pilra, Plb1, Plk5, Pnoc, Prc1, Prpf38b, Prss21, Psma8, Ptp4a3, Ptpn11, Rab3b, Rab44,
Rab4b, Rab7, Rabif, Ralyl, Rasgrp2, Rassf8, Rest, Rgs10, Rgs9, Rhbdl3, Rhbg, Ric8b, Ripor2, Rit2, Rnf20, Rreb1, Rrs1, Rxfp3, S100pbp, Sar1a, Scarb2, Scgb3a2, Scn3a, Serpine2, Sgcd,
Sh2d7, Six3, Slc10a4, Slc17a9, Slc18a3, Slc22a15, Slc22a2, Slc25a19, Slc32a1, Slc35e4, Slc35f1, Slc36a1, Slc6a1, Slc7a6os, Smc2, Snx29, Snx33, Spag11b, Sphk2, Ssbp4, Stard5, Sulf2, Synpo2l, Syt4, Sytl5,
Tac1, Tacr1, Tacr3, Tdrd7, Polk, Tgds, Tiam2, Tifa, Timd4, Tm4sf20, Tmc7, Tmeff2, Tmem39b, Tmem65, Tmem89, Tmpo, Tnfaip8l1, Tpo, Trhde, Trhr, Trib3, Tril, Trpc4, Trpm6, Ttc23l,
Unc79, Upb1, Usp11, Usp27x, Usp37, Vav1, Vpreb3, Vps28, Vwa5a, Wbp1, Wif1, Wsb1, Xpr1, Ythdc1, Zbtb20, Zcchc12, Zdbf2, Zdhhc11, Zfp385b, Zfp521, Zfp804a, Zfyve26, Zic1, Zkscan14, Zscan20,
Zswim5

Down-regulated or lower (300):
Acsm3, Acsm4, Acss3, Actrt2, Adam33, Adamtsl4, Adipor1, Aen, Aff1, Agtr2, Ak3, Alkbh2, Ammecr1l, Ankrd33, Ankrd9, Ap3s2, Areg, Arrdc2, Artn, Asf1a, Atp2a3, B3gnt4, B9d2, Bcdin3d, Bcl2l13,
Bfar, Bpifb1, C14ORF105, C17ORF64, C1ORF131, C1ORF194, C1ORF198, C1qtnf12, C2cd3, C2ORF61, C2ORF68, C5ORF22, C6ORF211, C7ORF55, C9ORF114, C9ORF9, Cabp2, Capn3, Cars1, Ccdc102a, Ccdc33, Ccdc8, Cd40, Cd55, Cda,
Ceacam1, Cela2a, Chchd5, Chdh, Clcnka, Cldn18, Cldnd2, Clic3, Cndp2, Coasy, Colec11, Cox18, Cript, Crisp1, Csrnp1, Ctbs, Cyb5r4, Cyp1a2, Daxx, Dazap2, Dcaf5, Dcaf6, Dcp2, Dcps, Ddx56,
Dnaaf10, Dnai1, Dock7, Dsn1, Dtx3l, Edn3, Eid2, Evc2, Fam124b, Fam178b, Fam199x, Fam78a, Fbln5, Fbxl9, Fcgbp, Fetub, Fibin, Fitm2, Flnc, Fnip2, Foxr2, Fsd2, Fzd9, Galk2, Gemin6,
Ggct, Ghsr, Gimap1-gimap5, Gins4, Gle1, Gnat1, Gnb5, Gpatch3, Greb1, Guca2b, H2aj, Hfe, Hlcs, Hnrnpa2b1, Hnrnph2, Hps6, Htra2, Hycc2, Icam4, Idi1, Ifi35, Il12rb1, Iqub, Irak4, Itgb3,
Itih1, Itih4, Bri3, Itpkc, Kcna10, Kcnk1, Kcnrg, KIAA1407, KIAA1919, Kif26b, Krt27, Krt31, Larp6, Lats1, Lcat, Letm1, Lig3, Lin54, Lnx1, Loxl1, Lrrn4, Lrch4, Lrg1, Lrr1, Lrrn4cl, Lsm14b,
Lyrm1, Magea10, Mageb18, Mapkapk3, Marchf10, Mgst3, Mlec, Mlycd, Mon1a, Mrgprf, Mrgprx1, Mrps24, Mrps34, Mtpap, Myorg, Naa20, Nanog, Napsa, Npl, Nr2f1, Nr6a1, Nsun4, Nudt12, Or52j3, OR7C2,
Osmr, Papolb, Pard6a, Parp10, Parp16, Pax5, Pcbd1, Pcdhb2, Pdcd11, Pi15, Plekho1, Rbp7, Pomp, Prdx4, Prkaa1, Prmt7, Psd4, Pgf, Ptpn22, Pus7l, Pxn, Rabl2, Rap1gap2, Rbm38, Rfx7,
Rgp1, Rgs18, Rhbdf2, Rhobtb1, Rhod, Rhou, Rhov, Romo1, Rpgrip1l, Rps6ka6, Rs1, Rwdd3, Rxfp4, S100a1, S1pr4, Sack1f, Sae1, Sall2, Samd11, Sarm1, Scara5, Scel, Sdsl, Sec14l3, Sftpd,
Sgcg, Sgo1, SI, Sla2, Slc13a4, Slc16a1, Slc25a20, Slc27a3, Slc28a2, Slc41a2, Smyd4, Snrpb2, Snx7, Sord, Spam1, Spdya, Spef2, Spg7, Stab2, Stag1, Stap2, Stat5a, Svil, Sycn, Tab3,
Tagln2, TAS2R16, Tbc1d22a, Tbc1d23, Tcf19, Tcf23, Tecrl, Terf2, Tex2, Tfdp2, Tgif2, Timm17b, Tlx3, Tmem106a, Tmem14c, Tmem208, Tmem37, Tmem45b, Tmem60, Tmem62, Tmigd1, Tomm22, Trappc1, Trim28, Trip6,
Trnau1ap, Tspan12, Ttc9c, Ttf2, Uba3, Ube2b, Ube2g1, Ube2r2, UGT1A4, Umod, Usp18, Vnn1, Vps18, Vsig1, Zbtb11, Zbtb4, Zc3h8, Zfp217, Zfp526, Zfp629, Zfp638, Zkscan6, ZNF184, Zscan29
